Gene list: abnormal glial cell morphology
Species: Mus musculus (genes given as human orthologs)
Database: Harmonizome dataset MPO Gene-Phenotype Associations
Description: any structural anomaly of non-neuronal cells of the nervous system that form the myelin insulation of nervous pathways, guide neuronal migration during development, and exchange metabolites with neurons (Mammalian Phenotype Ontology, MP_0003634)
Link: http://www.informatics.jax.org/searches/Phat.cgi?id=MP:0003634
Set type: phenotype
Association: gene-phenotype associations from phenotyping studies of knockout mice
Measurement: association by various assays depending on phenotype

Genes (243):
ABCD1, ABCD2, ABHD12, ACP2, ADAM22, ADAMTS4, ADGRG1, ADGRG6, ADRB2, AFF1, AGA, AIPL1, ALDH5A1, ALS2, APP, ARSA, ARSG, ASPA, ATOH7, ATP1A3, ATR, ATRN, BAD, BASP1, BCL2L11,
BID, BRAF, CABLES1, CACNA2D2, CADM1, CANX, CAV1, CBS, CD200, CD40LG, CD81, CDKN1B, CERS1, CERS6, CHAT, CHST14, CLCN3, CLCN7, CLDN19, CLN3, CLN6, CLN8, CNP, CNTF, CNTNAP2,
COL4A1, COMMD3-BMI1, COQ9, CP, CRB1, CRPPA, CSF1, CTSD, CTSF, CX3CR1, DCR, DMD, DNAI1, DNAJC5, DNER, DRD2, DST, EEF1A2, EGR2, EIF2B5, EN1, EPG5, ERBB2, ERBB3, ERCC2,
ERCC6, ERCC8, ESR2, FA2H, FIG4, FKRP, FOXC1, FOXJ1, FOXP2, FSHR, GALC, GBA1, GFAP, GJB1, GJC2, GLB1, GLI3, GPR17, GPR34, GRN, HAX1, HES5, HFE, HOXB8, HPRT1,
HSD17B4, HSF1, HSPG2, HTRA2, HTT, ID4, IDUA, IGF2BP1, IGHMBP2, IL18, IL1B, IL34, IL4, IL4R, IL6, IL6ST, INPP4A, INS, ITGB8, JAM3, KCNA1, KCNA5, KCNJ10, KCNQ3, KLK6,
L1CAM, LAMA1, LAMA2, LAMA4, LAMB2, LAMC1, LARGE1, LBR, LDLR, LGI1, LGI4, LIF, LIFR, LPAR1, LPIN1, LRP5, LRRK2, LTN1, LYST, MAG, MAN2B1, MAPK8IP3, MBP, MFSD8, MGAT5B,
MGRN1, MMP12, MMP9, MPZ, MT3, MYO7A, NCAM1, NDST1, NDUFS4, NEU1, NEUROD1, NEUROG2, NFE2L2, NFIA, NFIB, NGFR, NKX2-2, NOS2, NOTCH3, NPAS4, NPC1, NR2E1, NRG1, NTRK2, NXNL1,
OGG1, OLIG1, OPA1, PAFAH1B1, PDE6B, PDGFB, PDGFRA, PEA15, PHOX2B, PI4K2A, PLP1, PLXNA1, PLXNB2, PMP22, POU3F1, POU3F2, PPARGC1A, PPT1, PRKAB1, PRKN, PRNP, PRPH2, PRX, PSAP, PSTPIP2,
PTPN13, PTPN6, PTPRC, PTPRZ1, QKI, RHO, RORA, SCARB2, SCYL1, SERPINE2, SIM1, SLC4A3, SMPD1, SMPD3, SNTA1, SOX10, SP4, SPARCL1, SPEF2, SPI1, SPP1, STAM, STMN1, SUMF1, TENM4,
TERT, TINF2, TK2, TLR2, TNFRSF1A, TNFRSF1B, TNFRSF21, TRIB2, TSPAN2, TYROBP, VAC14, VCP, VEGFA, VIM, VPS13A, VPS54, ZNF24, ZNF365
